Organism: Homo sapiens
Source: Enrichr library Rummagene signatures
Set type: gene sets mined from supplementary tables of open-access papers
Resource: https://rummagene.com/

Labelled down (955):
AANAT, ABCA1, ABCC8, ABHD3, ABITRAM, ACAN, ADAM32, ADAMTS12, ADAMTS14, ADARB1, ADCYAP1R1, ADGRA1, ADI1, ADRA1A, AGMAT, AIFM3, AK2, ALAD, ALDH16A1, ALDH2, ALG1, ALG1L2, ALKAL1, AMDHD2, AMOT,
ANP32B, AP2A1, AP3B2, AP5B1, AP5Z1, APEX2, ARFGAP1, ARHGAP25, ARHGAP39, ARHGAP40, ARL10, ARMCX5-GPRASP2, ARMCX6, ARPC5L, ASIC2, ASPHD1, ASXL1, ATG2A, ATP6V0B, ATP6V0D1, ATP6V1C1, ATP6V1G1, ATP6V1H, ATXN1L, AURKA,
AVEN, AZIN2, B9D2, BAAT, BACH1, BAIAP3, BAP1, BARX1, BBLN, BCAP31, BCL2L12, BCL6B, BCOR, BDH1, BEX1, BEX2, BEX3, BEX4, BICD2, BIN1, BMPER, BORA, BRMS1, BSDC1, C1S,
C5, C5AR1, CACNA1B, CACNA1E, CACNA1H, CACNG8, CADM2, CALHM2, CAMKV, CANX, CAPN5, CARD19, CASQ2, CASS4, CAV3, CBS, CCDC102A, CCDC116, CCDC117, CCDC157, CCDC86, CCDC88B, CCDC9, CCDC92B, CCT3,
CCZ1, CCZ1B, CD101, CD207, CD40, CD70, CDC14B, CDC14C, CDCA5, CDH22, CDH23, CDH26, CDH4, CDK20, CELF4, CEMIP, CENPI, CETN2, CFAP119, CFAP251, CFAP47, CFAP77, CHCHD10, CHRNA10, CHRNA3,
CHRNA4, CHST1, CHST2, CHTF18, CILP2, CIZ1, CLCN4, CLCN7, CLEC18A, CLEC18B, CLEC18C, CLEC4F, CMYA5, CNN2, CNTN3, COL15A1, COL27A1, COL2A1, COL5A1, COL6A1, COL6A6, COMMD6, COMMD9, COPG1, COQ4,
CORO1B, CPLX1, CPNE1, CPNE2, CPS1, CRACR2A, CRAMP1, CRAT, CREB3L1, CRISPLD1, CRISPLD2, CRMP1, CRTAC1, CRY1, CRY2, CRYBB2, CRYGD, CS, CSMD2, CSPG5, CSTF2, CT55, CTNND2, CTNS, CTPS2,
CTSA, CTSF, CTSL, CTSV, CTU1, CTXND1, CYC1, CYP27B1, CYP2E1, CYP7B1, DACH2, DCAF4, DCAF4L1, DCAF4L2, DCHS1, DDR2, DDX17, DDX19A, DDX41, DECR1, DEXI, DGKI, DGKK, DGKQ, DIS3,
DLGAP3, DLGAP4, DMC1, DMRTA2, DNAAF11, DNAAF3, DNAH10, DNAH11, DNAJB6, DNAJC5, DNASE1L2, DNTTIP1, DOK3, DOK5, DOLK, DOLPP1, DPM2, DPP7, DPYSL4, DRC3, DTX1, DUSP2, DUSP9, DYNC2I2, DYSF,
E2F1, E2F5, ECEL1, EDC4, EEF1D, EFCAB8, EIF3I, EIF5A2, ELFN1, ELP1, ELP2, EMC8, EMG1, EMILIN2, EMILIN3, EN2, ENKD1, EPAS1, EPHX3, EPS8L1, ESAM, ESPNL, ESRRG, ESS2, EXOSC4,
F13B, FAM120A, FAM222A, FANK1, FBLN2, FBXL16, FBXL18, FBXL3, FBXL6, FBXL7, FBXW2, FBXW9, FERMT1, FERMT3, FGD5, FGF17, FGF8, FGFR3, FITM2, FKBP15, FKRP, FLACC1, FLNC, FLRT1, FNDC1,
FNTA, FOXF1, FRRS1L, FSD1L, FSIP2, FTCD, FUOM, FZD10, GABBR2, GABRB3, GABRE, GABRQ, GAD2, GALNS, GARIN1A, GARS1, GAS1, GATA5, GDAP1, GDF10, GDF6, GHRHR, GINS2, GINS4, GJC2,
GLYCTK, GNA14, GNAO1, GNPTG, GOLGA2, GPAA1, GPC1, GPR137, GPR143, GPR180, GPR50, GPRASP2, GPT2, GPX3, GRIN2D, GRM4, GRWD1, GSG1L, GSTM2, GSTM4, GSTP1, GYPC, GYS1, H1-3, H2AC21,
H2BC13, H3C13, H3C14, H3C15, H3C2, HAUS6, HCCS, HCFC1, HCN4, HDAC1, HDHD5, HDX, HMG20B, HMOX2, HMX1, HNF4G, HNRNPH2, HORMAD1, HOXA2, HOXC10, HOXC11, HOXD13, HPX, HRH2, HS3ST4,
HSCB, HSD3B7, HSPA8, HSPH1, HTR2C, HYDIN, HYOU1, IARS1, IBA57, ICAM5, ICOSLG, ID1, ID2, IER5L, IFNGR2, IFT52, IGFBP4, IGSF21, IKBKE, IKBKG, IL12RB2, IL1R1, IL20RB, IL4I1, IL4R,
INA, INAFM1, INSYN2A, INTS5, IPO13, IPPK, IQCC, IQSEC3, IRF3, ISOC2, ITGA10, ITGA7, ITPRIPL1, JDP2, JPH3, JRK, KATNB1, KCNA2, KCNB1, KCNC1, KCNC3, KCND3, KCNJ14, KCNJ15, KCNJ6,
KCNK13, KCNK15, KCNN2, KCNQ2, KCNQ3, KCNT2, KCTD5, KDELR1, KHDRBS1, KIF12, KIF1A, KIF9, KIFC2, KLC3, KLF15, KLF5, KLK14, KLRG2, KPNA6, KPTN, KY, LAMA2, LAT2, LBX2, LCA5L,
LDB2, LENG9, LHX3, LHX6, LIG1, LIPE, LMAN2, LOXL4, LRATD2, LRFN5, LRIT3, LRRC3, LRRC39, LSM14B, LTO1, LYG1, MAFG, MAGED2, MAGEE1, MAGEL2, MAJIN, MAMLD1, MAOB, MAP1A, MAP7D2,
MAPK15, MAPK7, MAPK8IP1, MARK2, MATCAP1, MBD6, MDGA2, MECR, MEI4, MEIS3, MEIS3P1, MEIS3P2, MEN1, METRNL, METTL1, METTL24, MFSD1, MFSD12, MGAT3, MID1, MID2, MIGA2, MIS18A, MMP16, MMP17,
MMP2, MN1, MOCOS, MORN4, MOSPD1, MPPED1, MRPL15, MRPL34, MRPL48, MRPL50, MRPS15, MRPS22, MRRF, MSANTD1, MSH4, MTG2, MTSS2, MXD4, MYCBP2, MYH14, MYL3, MYLK2, MYLK3, MZT1, NADSYN1,
NAGPA, NANS, NAP1L3, NAPA, NAPSA, NAT10, NBN, NCBP1, NDFIP2, NDUFA8, NDUFC2, NDUFC2-KCTD14, NDUFV1, NEFM, NEK10, NELL1, NETO2, NFIL3, NHERF2, NHLH2, NIBAN2, NIP7, NKAIN1, NKAIN3, NKAIN4,
NKX2-5, NLRP14, NMNAT2, NMRAL1, NOL8, NOP53, NOVA1, NPM2, NPTXR, NQO1, NR1H3, NR2F1, NR5A1, NRXN2, NSMF, NTHL1, NTNG1, NUCB1, NUDT10, NUDT11, NUP188, NXNL2, OBI1, OBSL1, ODF2,
OGDHL, OGFR, ONECUT1, OPA3, OPRL1, OSBPL2, OSCP1, OTX2, P3H1, PA2G4, PAM16, PAQR4, PARVB, PARVG, PAX1, PBLD, PC, PCBP3, PCDH10, PCDH17, PCDH19, PCYT1B, PDCL, PDE1C, PDE3A,
PDLIM4, PDPK1, PDPK2P, PEF1, PER1, PER2, PES1, PEX16, PGBD5, PHACTR3, PHF2, PHKG2, PHYHD1, PHYHIPL, PI15, PI4K2A, PIBF1, PIGQ, PKMYT1, PLAGL1, PLCD1, PLD5, PLEKHA4, PLIN2, PLPP7,
PLS3, PLTP, PLXNA1, PM20D1, PMEPA1, PNKD, PNLDC1, PNMA8A, PNPLA2, PNPLA3, POFUT2, POLD1, POLR1G, POMK, PPP1CA, PPP1R12C, PPP1R14A, PPP4C, PPP6C, PPP6R1, PRKAR1B, PRKX, PRKY, PRPF4, PRPF6,
PSMB7, PTAFR, PTDSS2, PTGES2, PTOV1, PTPA, PTPN5, PTPRU, PTRH1, PUDP, PUM1, PVALB, PYCR1, QDPR, QPCTL, RAB36, RAB3C, RAB40A, RAB40AL, RAB40B, RABEP2, RABEPK, RABGGTB, RABL2A, RABL2B,
RAD23B, RAMP1, RAPSN, RASGRF1, RASIP1, RASL10A, RBBP4, RBFOX3, RBIS, RBM14, RBM14-RBM4, RBM19, RBM26, RBM4B, RCBTB1, RCBTB2, RCC1, REC8, RECQL4, RELB, RET, RFPL1, RFPL2, RFPL3, RFPL4A,
RFPL4AL1, RGS17, RGS19, RHPN1, RIMBP2, RIN3, RMC1, RNF20, RNF40, RORB, RP1L1, RPRD1A, RPS25, RPUSD1, RPUSD4, RRAGB, RRH, RRP12, RRP9, RRS1, RSPH10B, RSPH10B2, RSPH4A, RTEL1, RTF2,
RUBCNL, RUNX1T1, S1PR3, SALL4, SAMD3, SCARF2, SCART1, SCN11A, SCN3B, SCN4A, SCN5A, SCUBE2, SCYL1, SEC61A1, SEC61B, SEMA3F, SERPINB9, SERPINF1, SET, SETD1A, SETSIP, SEZ6L, SEZ6L2, SFRP1, SGF29,
SH3BP5L, SH3PXD2A, SHANK2, SHISAL1, SHMT2, SHROOM2, SIRAL1, SIX2, SLC12A8, SLC13A3, SLC16A5, SLC1A6, SLC25A22, SLC25A43, SLC25A5, SLC25A53, SLC27A4, SLC2A10, SLC2A8, SLC38A3, SLC38A7, SLC38A8, SLC39A4, SLC45A4, SLC4A11,
SLC52A1, SLC52A2, SLC5A11, SLC6A1, SLC6A17, SLC6A9, SLC71A2, SLC75A1, SLC7A3, SLC7A5, SLCO6A1, SLITRK5, SMARCA1, SMIM10, SMIM10L2A, SMIM10L2B, SMPD3, SMTN, SNAI2, SNN, SNX32, SNX5, SORCS2, SOX8, SP9,
SPARC, SPATC1L, SPINK5, SPNS2, SPOCK3, SPRY3, SPTLC1, SRSF4, SS18L1, SSPN, SSRP1, ST6GAL2, ST6GALNAC4, ST8SIA1, STAG1, STAT6, STEAP1, STEAP1B, STEEP1, STIMATE, STIP1, STK32B, STX16, STX4, STXBP5L,
SUMO3, SUSD1, SUSD2, SWI5, SYDE1, SYMPK, SYNDIG1, SYP, SYT2, TAF12, TAF1C, TAMALIN, TAOK2, TAPBPL, TARBP2, TBC1D13, TBL3, TBX1, TCEAL9, TCFL5, TCIRG1, TEDC2, TEX10, TEX29, TFB2M,
TGDS, THOC3, THOC6, TINCR, TLE4, TM2D2, TMEM114, TMEM179, TMEM184B, TMEM198, TMEM234, TMEM245, TMEM250, TMEM268, TMEM39B, TMEM47, TMEM64, TMIE, TNFSF13B, TOM1, TOMM40, TONSL, TOP1MT, TOP3B, TPD52L2,
TPH1, TPP1, TPST2, TRADD, TRAPPC8, TREX2, TRIM17, TRIM28, TRIM62, TRIM71, TRMO, TRMT1, TRO, TROAP, TRPV4, TRUB2, TSC2, TSC22D3, TSLIG1, TSPAN11, TSPAN4, TSPEAR, TSSK3, TST, TTLL11,
TTLL9, TTPA, TUBA8, TULP2, TUNAR, TWIST2, TXLNA, U2AF1, U2SURP, UBTD1, UCHL3, UCKL1, ULBP1, ULBP2, ULBP3, UNC5D, UNCX, UPB1, UQCC5, URM1, USB1, USH1C, UTP14A, UTP14C, UTP4,
UTS2R, VAC14, VILL, VIM, VIPR2, VPS11, WASHC2A, WASHC2C, WDR24, WDR4, WDR6, WDR90, WDR93, WFS1, WNK2, WNK3, WSCD2, XPNPEP3, XYLT1, YARS1, YTHDF1, ZBTB43, ZBTB46, ZC3H12D, ZC3HAV1L,
ZCCHC12, ZCCHC18, ZER1, ZFTA, ZFTRAF1, ZFX, ZGPAT, ZIC2, ZIC3, ZMAT4, ZMYND10, ZNF213, ZNF22, ZNF24, ZNF267, ZNF367, ZNF423, ZNF469, ZNF503, ZNF512B, ZNF532, ZNF579, ZNF670, ZNF672, ZNF692,
ZNF703, ZNF836, ZNF841, ZNRD2, ZSCAN22

Set: PMC10087102-LSA-2023-02054 TableS3.xlsx-shAgo2 P-Adj 0 001 Down-gene Id
Study: PMC10087102
